Organism: Homo sapiens
Source: TransmiR v3, ChIP-seq

Level 1: binding at a predicted promoter (1):
- hsa-mir-4289

Transcription factor: MAML3 (mastermind like transcriptional coactivator 3)
